Organism: Homo sapiens
Source: miEAA, miRTarBase mature

microRNAs (6):
- hsa-miR-1286
- hsa-miR-335-5p
- hsa-miR-4436a
- hsa-miR-4722-5p
- hsa-miR-5000-3p
- hsa-miR-873-5p

microRNA set: C20orf197
